Organism: Homo sapiens
Source: Probes & Drugs

Targets (23):
- ABCB1 (ATP binding cassette subfamily B member 1): biochemical pActivity 7.52; cellular pActivity 5.68
- ABCB11 (ATP binding cassette subfamily B member 11): biochemical pActivity 5.46; cellular pActivity 4.75
- ABCB1A: cellular pActivity 6.7
- ABCB1B: cellular pActivity 6.16
- ABCG2 (ATP binding cassette subfamily G member 2 (JR blood group)): biochemical pActivity 5.7
- AVPR2 (arginine vasopressin receptor 2): cellular pActivity 5.2
- CCR4 (C-C motif chemokine receptor 4): cellular pActivity 5.12
- CXCR1 (C-X-C motif chemokine receptor 1): cellular pActivity 5.3
- CYP125: biochemical pActivity 4.52
- CYP3A4 (cytochrome P450 family 3 subfamily A member 4): biochemical pActivity 7.4; cellular pActivity 6.6
- CYP51A: biochemical pActivity 6.0
- CYP51A1 (cytochrome P450 family 51 subfamily A member 1): cellular pActivity 5.44
- CYP51B: biochemical pActivity 7.51
- CYP8B1 (cytochrome P450 family 8 subfamily B member 1): biochemical pActivity 5.33
- FYN (FYN proto-oncogene, Src family tyrosine kinase): cellular pActivity 5.41
- HIF1A (hypoxia inducible factor 1 subunit alpha): biochemical pActivity 5.6
- KMT2A (lysine methyltransferase 2A): biochemical pActivity 5.85
- LMNA (lamin A/C): biochemical pActivity 5.35
- MAPK1 (mitogen-activated protein kinase 1): biochemical pActivity 4.85
- MAPT (microtubule associated protein tau): biochemical pActivity 5.6
- MEN1 (menin 1): biochemical pActivity 5.85
- PDE4D (phosphodiesterase 4D): biochemical pActivity 4.75
- TACR1 (tachykinin receptor 1): biochemical pActivity 5.81

Compound: itraconazole
